Set: pc12
Species: Homo sapiens
Database: Harmonizome dataset GeneRIF Biological Term Annotations
Set type: biological term
Association: gene-biological term associations from literature-supported statements describing functions of genes
Measurement: association by literature curation

Genes (46):
- IGF1 (insulin like growth factor 1)
- ADORA2A (adenosine A2a receptor)
- SMN1 (survival of motor neuron 1, telomeric)
- DRD2 (dopamine receptor D2)
- ITGA9 (integrin subunit alpha 9)
- NISCH (nischarin)
- APOE (apolipoprotein E)
- REST (RE1 silencing transcription factor)
- SPRY2 (sprouty RTK signaling antagonist 2)
- SOD2 (superoxide dismutase 2)
- LRSAM1 (leucine rich repeat and sterile alpha motif containing 1)
- FMR1 (fragile X messenger ribonucleoprotein 1)
- CREBZF (CREB/ATF bZIP transcription factor)
- PSEN1 (presenilin 1)
- FGF2 (fibroblast growth factor 2)
- ADRA2A (adrenoceptor alpha 2A)
- PLGRKT (plasminogen receptor with a C-terminal lysine)
- CDC42 (cell division cycle 42)
- CADPS (calcium dependent secretion activator)
- FGF1 (fibroblast growth factor 1)
- PXN (paxillin)
- HSD17B10 (hydroxysteroid 17-beta dehydrogenase 10)
- PPP2R1A (protein phosphatase 2 scaffold subunit Aalpha)
- PFN1 (profilin 1)
- IL6 (interleukin 6)
- TXN (thioredoxin)
- ALK (ALK receptor tyrosine kinase)
- CKB (creatine kinase B)
- BCL2 (BCL2 apoptosis regulator)
- MAPT (microtubule associated protein tau)
- PTEN (phosphatase and tensin homolog)
- TNF (tumor necrosis factor)
- HBEGF (heparin binding EGF like growth factor)
- SH2B3 (SH2B adaptor protein 3)
- SNCA (synuclein alpha)
- BACE1 (beta-secretase 1)
- PPP1CA (protein phosphatase 1 catalytic subunit alpha)
- TJP1 (tight junction protein 1)
- HTR3B (5-hydroxytryptamine receptor 3B)
- BCL2L1 (BCL2 like 1)
- MMP1 (matrix metallopeptidase 1)
- STMN2 (stathmin 2)
- EGFR (epidermal growth factor receptor)
- APP (amyloid beta precursor protein)
- ADM (adrenomedullin)
- GDF3 (growth differentiation factor 3)
